Organism: Homo sapiens
Source: miEAA, NPInter mature

microRNAs (9):
hsa-miR-128-3p, hsa-miR-216a-3p, hsa-miR-24-2-5p, hsa-miR-27a-3p, hsa-miR-27b-3p, hsa-miR-3175, hsa-miR-3681-3p, hsa-miR-4286, hsa-miR-580-3p

microRNA set: HIC1
